# tho complex

Organism: Homo sapiens
Source: Harmonizome dataset COMPARTMENTS Curated Protein Localization Evidence Scores
Set type: cellular component
Association: protein-cellular component associations by integrating evidence from manual literature curation
Measurement: association by literature curation

The THO complex is a nuclear complex that is required for transcription elongation through genes containing tandemly repeated DNA sequences. The THO complex is also part of the TREX (TRanscription EXport) complex that is involved in coupling transcription to export of mRNAs to the cytoplasm. In S. cerevisiae, it is composed of four subunits: Hpr1p, Tho2p, Thp1p, and Mft1p, while the human complex is composed of 7 subunits. (Gene Ontology, GO_0000347)

Genes (6):
- THOC3 (THO complex subunit 3)
- THOC2 (THO complex subunit 2)
- THOC1 (THO complex subunit 1)
- THOC7 (THO complex subunit 7)
- THOC6 (THO complex subunit 6)
- THOC5 (THO complex subunit 5)
